cobalt ion transmembrane transporter activity
Arabidopsis thaliana, Gene Ontology annotations

Enables the transfer of cobalt (Co2+) ions from one side of a membrane to the other.

Identifier: GO:0015087
Parent terms: is a transition metal ion transmembrane transporter activity
Aspect: molecular function
Evidence codes: IMP mutant phenotype

Genes annotated directly (1):
- IREG2 (iron regulated 2): enables, IMP PMID:19861554
